Stenotrophomonas maltophilia R551-3: curated Gene Ontology annotations
Source: UniProt-GOA
Evidence codes: ISS sequence or structural similarity

glycerol metabolic process (biological process, GO:0006071)
- glpK (Glycerol kinase): involved in, ISS

glycerol kinase activity (molecular function, GO:0004370)
- glpK: enables, ISS

protein homodimerization activity (molecular function, GO:0042803)
- hemF (Oxygen-dependent coproporphyrinogen-III oxidase): enables, ISS
